Organism: Homo sapiens
Source: Enrichr library Azimuth 2023
Set type: marker genes of a cell type
Resource: https://azimuth.hubmapconsortium.org/

Genes (9):
SCN7A, SOX10, RP11-202H2.1, COL20A1, MGAT4C, CDH19, RPL7A, KCTD12, PRIMA1

Gene list: Fetal Development-L2-Pancreas-ENS Glia
